Med14 (mediator complex subunit 14)
Mus musculus, RegNetwork

Targets (55):
Adipoq Ccnd3 Cd36 Cdk19 Cdk8 Cdk9 Cebpa Cebpb Egr2 Ep300 Esrrb Fabp4 Hdac3 Klf4 Lep Lpl Med1 Med10 Med11 Med12 Med13 Med13l Med15 Med16 Med17
Med18 Med19 Med21 Med23 Med25 Med26 Med27 Med28 Med30 Med31 Med4 Med7 Ncoa3 Ncoa6 Nphp4 Pck1 Plin1 Pparg Ppargc1a Rnf2 Rxra Smarcd3 Tbl1xr1 Tfcp2l1 Tgfb1
Tgs1 Thrap3 Tnf Wnt1 Wnt10b
